# CYCS

Organism: Homo sapiens
Source: miEAA, NPInter mature

microRNAs (40):
hsa-miR-490-3p, hsa-miR-664a-3p, hsa-miR-497-3p, hsa-miR-16-1-3p, hsa-miR-466, hsa-miR-3149, hsa-miR-3201, hsa-miR-377-3p, hsa-miR-619-3p, hsa-miR-548o-3p, hsa-miR-548e-3p, hsa-miR-6835-3p, hsa-miR-361-3p, hsa-miR-1323, hsa-miR-215-5p, hsa-miR-4282, hsa-miR-320c, hsa-miR-548c-3p, hsa-miR-93-3p, hsa-miR-367-3p, hsa-miR-625-3p, hsa-miR-653-5p, hsa-miR-590-3p, hsa-miR-182-3p, hsa-miR-192-3p,
hsa-miR-556-3p, hsa-miR-548a-3p, hsa-miR-29c-3p, hsa-miR-2355-5p, hsa-miR-29b-2-5p, hsa-miR-548f-3p, hsa-miR-1915-3p, hsa-miR-501-3p, hsa-miR-576-3p, hsa-miR-500a-3p, hsa-miR-125a-3p, hsa-miR-29a-3p, hsa-miR-532-3p, hsa-miR-32-3p, hsa-miR-363-3p
